L4 vertebral pre-cartilage condensation
Mus musculus, Alliance of Genome Resources curated wild-type expression

Identifier: EMAPA:19353
Parent terms: part of lumbar vertebral pre-cartilage condensation
Aspect: anatomical structure

Genes expressed here (1):
- Hoxb6 (homeobox B6): (TS19, RNA in situ) PMID:8104549
